Phenotype: decreased bone mineral content
Species: Mus musculus
Database: Mouse Genome Informatics, Mammalian Phenotype annotations of single-gene genotypes
Description: reduction in the amount (usually in grams/cm) of bone mineral divided by a bone-scanned area
Identifier: MP:0010124
Synonyms: decreased BMC; reduced BMC; reduced bone mineral content
Parent terms: is a abnormal bone mineral content
Child terms with annotated genes: decreased subchondral bone mineral content (1)

Genes whose perturbation gives this phenotype (458):
- Prkab1: Prkab1<tm1b(KOMP)Wtsi>/Prkab1<tm1b(KOMP)Wtsi>
- m2.8.6Djba: m2.8.6Djba/m2.8.6Djba<+> PMID:14499351
- Otub1: Otub1<tm1b(EUCOMM)Hmgu>/Otub1<+>
- Pxylp1: Pxylp1<tm1a(KOMP)Wtsi>/Pxylp1<tm1a(KOMP)Wtsi>
- Grm3: Grm3<tm1b(KOMP)Wtsi>/Grm3<tm1b(KOMP)Wtsi>
- Atp6v0b: Atp6v0b<em1(IMPC)J>/Atp6v0b<+>
- Lmna: Lmna<Dhe>/Lmna<+> PMID:20376364
- Postn: Postn<tm1.1(KOMP)Vlcg>/Postn<tm1.1(KOMP)Vlcg>
- Ppargc1a: Ppargc1a<tm1Aztc>/Ppargc1a<+>
- Dym: Dym<em1(IMPC)Tcp>/Dym<em1(IMPC)Tcp>
- Lamc2: Lamc2<jeb>/Lamc2<jeb> PMID:20336083
- Kti12: Kti12<tm1.1(KOMP)Vlcg>/Kti12<+>
- Ces5a: Ces5a<em1(IMPC)J>/Ces5a<em1(IMPC)J>
- Pkp4: Pkp4<tm1b(EUCOMM)Wtsi>/Pkp4<tm1b(EUCOMM)Wtsi>
- Pals2: Pals2<em1(IMPC)Rbrc>/Pals2<em1(IMPC)Rbrc>
- Ube3a: Ube3a<em1(IMPC)Hmgu>/Ube3a<em1(IMPC)Hmgu>
- Tbl1xr1: Tbl1xr1<em2H>/Tbl1xr1<em2H> PMID:35416977
- Fgf2: Fgf2<tm2Doe>/Fgf2<tm2Doe> PMID:19056741
- Phldb1: Phldb1<em1(IMPC)J>/Phldb1<em1(IMPC)J>
- Esrp1: Esrp1<em1(IMPC)Mbp>/Esrp1<+>
- Ppm1a (protein phosphatase 1A, magnesium dependent, alpha isoform): Ppm1a<tm1b(EUCOMM)Hmgu>/Ppm1a<tm1b(EUCOMM)Hmgu>
- Hdac8: Hdac8<tm1a(EUCOMM)Wtsi>/Hdac8<tm1a(EUCOMM)Wtsi>
- Flnb: Flnb<tm1b(KOMP)Wtsi>/Flnb<+>
- Nek1: Nek1<em1(IMPC)Bay>/Nek1<em1(IMPC)Bay>
- Rtn4: Rtn4<em1(IMPC)Hmgu>/Rtn4<em1(IMPC)Hmgu>
- Rabl2: Rabl2<tm1.1(KOMP)Wtsi>/Rabl2<tm1.1(KOMP)Wtsi>
- Id1: Id1<tm1Zhu>/Id1<tm1Zhu> PMID:19956687
- Dnajb14: Dnajb14<em1(IMPC)J>/Dnajb14<+>
- Pdxp: Pdxp<em1(IMPC)J>/Pdxp<em1(IMPC)J>
- m10.6.6Djba: m10.6.6Djba/m10.6.6Djba PMID:14499351
- Clpp: Clpp<tm1a(EUCOMM)Wtsi>/Clpp<tm1a(EUCOMM)Wtsi>
- Lmod3: Lmod3<em1(IMPC)Mbp>/Lmod3<em1(IMPC)Mbp>
- Kcne1: Kcne1<tm1b(EUCOMM)Hmgu>/Kcne1<tm1b(EUCOMM)Hmgu>
- Mcu: Mcu<tm1b(EUCOMM)Hmgu>/Mcu<+>
- Tmem163: Tmem163<em1(IMPC)Kmpc>/Tmem163<em1(IMPC)Kmpc>
- Ap1g1: Ap1g1<tm1b(EUCOMM)Hmgu>/Ap1g1<+>
- M10.17.7Djba: M10.17.7Djba/M10.17.7Djba<+> PMID:14499351
- Ly6a: Ly6a<tm1Pmf>/Ly6a<tm1Pmf> PMID:12732718
- Cfap61: Cfap61<tm2a(EUCOMM)Wtsi>/Cfap61<tm2a(EUCOMM)Wtsi>
- Klhl9: Klhl9<em1(IMPC)J>/Klhl9<em1(IMPC)J>
- Pink1: Pink1<tm1b(EUCOMM)Wtsi>/Pink1<tm1b(EUCOMM)Wtsi>
- Agpat3: Agpat3<tm1a(EUCOMM)Wtsi>/Agpat3<+>
- Iqsec3: Iqsec3<tm3b(KOMP)Wtsi>/Iqsec3<tm3b(KOMP)Wtsi>
- Arhgap17: Arhgap17<tm1b(EUCOMM)Wtsi>/Arhgap17<tm1b(EUCOMM)Wtsi>
- Irs1: Irs1<tm1Tka>/Irs1<tm1Tka> PMID:14736890
- Arl2bp: Arl2bp<em1(IMPC)J>/Arl2bp<em1(IMPC)J>
- Penk: Penk<tm1(KOMP)Mbp>/Penk<tm1(KOMP)Mbp>
- Herc1: Herc1<em3(IMPC)Wtsi>/Herc1<em3(IMPC)Wtsi>
- sbse: sbse/sbse
- Mcph1: Mcph1<tm1a(EUCOMM)Wtsi>/Mcph1<tm1a(EUCOMM)Wtsi> PMID:24652767
- Prdm14: Prdm14<tm1a(EUCOMM)Wtsi>/Prdm14<tm1a(EUCOMM)Wtsi>; Prdm14<tm1b(EUCOMM)Wtsi>/Prdm14<tm1b(EUCOMM)Wtsi>; Prdm14<em1(IMPC)Bay>/Prdm14<em1(IMPC)Bay>
- Csnk1g3: Csnk1g3<tm1a(EUCOMM)Wtsi>/Csnk1g3<tm1a(EUCOMM)Wtsi>
- Gmds: Gmds<tm1a(KOMP)Wtsi>/Gmds<tm1a(KOMP)Wtsi>
- Smn1: Smn1<tm5(Smn1/SMN2)Mrph>/Smn1<tm5(Smn1/SMN2)Mrph> PMID:22802075
- Rbpms2: Rbpms2<em1(IMPC)J>/Rbpms2<em1(IMPC)J>
- Cldn12: Cldn12<tm1.1(KOMP)Vlcg>/Cldn12<tm1.1(KOMP)Vlcg> PMID:31511021
- Abcb4: Abcb4<tm1Bor>/Abcb4<tm1Bor> PMID:23545228
- Tnxb: Tnxb<tm1b(EUCOMM)Hmgu>/Tnxb<tm1b(EUCOMM)Hmgu>
- Ylpm1: Ylpm1<tm1b(KOMP)Wtsi>/Ylpm1<+>
- Syn3: Syn3<tm1.1(KOMP)Vlcg>/Syn3<tm1.1(KOMP)Vlcg>
- F7: F7<tm1b(EUCOMM)Hmgu>/F7<+>
- Gsg1l: Gsg1l<em1(IMPC)Mbp>/Gsg1l<em1(IMPC)Mbp>
- Pias2: Pias2<tm1a(KOMP)Wtsi>/Pias2<tm1a(KOMP)Wtsi>
- Anln: Anln<em1(IMPC)Bay>/Anln<+>
- Lrrn3: Lrrn3<em1(IMPC)Kmpc>/Lrrn3<em1(IMPC)Kmpc>
- Arl4d (ADP-ribosylation factor-like 4D): Arl4d<tm1a(EUCOMM)Wtsi>/Arl4d<tm1a(EUCOMM)Wtsi>
- Agl: Agl<tm1b(EUCOMM)Wtsi>/Agl<tm1b(EUCOMM)Wtsi>
- Tmem132a (transmembrane protein 132A): Tmem132a<tm1b(KOMP)Wtsi>/Tmem132a<+>
- Dmp1: Dmp1<tm1.1(KOMP)Vlcg>/Dmp1<tm1.1(KOMP)Vlcg>
- Pcnx2: Pcnx2<em1(IMPC)J>/Pcnx2<+>
- Ube4a: Ube4a<em1(IMPC)Tcp>/Ube4a<em1(IMPC)Tcp>
- Hbs1l: Hbs1l<tm1a(KOMP)Wtsi>/Hbs1l<tm1a(KOMP)Wtsi>
- Cnot3: Cnot3<em1(IMPC)Rbrc>/Cnot3<+>
- Eomes: Eomes<tm1b(EUCOMM)Wtsi>/Eomes<+>
- Gngt2: Gngt2<em1(IMPC)Bay>/Gngt2<em1(IMPC)Bay>
- Med10: Med10<em1(IMPC)J>/Med10<+>
- Tardbp: Tardbp<tm1b(EUCOMM)Wtsi>/Tardbp<+>
- Topors: Topors<em1(IMPC)J>/Topors<em1(IMPC)J>
- Nbeal2: Nbeal2<tm1a(EUCOMM)Wtsi>/Nbeal2<tm1a(EUCOMM)Wtsi>
- Fzd3: Fzd3<tm1b(EUCOMM)Hmgu>/Fzd3<+>
- Pak1: Pak1<tm1b(EUCOMM)Hmgu>/Pak1<tm1b(EUCOMM)Hmgu>
- Negr1: Negr1<tm1b(KOMP)Wtsi>/Negr1<tm1b(KOMP)Wtsi>
- Cpt1c: Cpt1c<tm1b(EUCOMM)Wtsi>/Cpt1c<tm1b(EUCOMM)Wtsi>
- Adamts16: Adamts16<em1(IMPC)H>/Adamts16<em1(IMPC)H>
- Wdr45: Wdr45<em1(IMPC)J>/Wdr45<em1(IMPC)J>
- Slc12a5: Slc12a5<em1(IMPC)Mbp>/Slc12a5<+>
- Mgrn1: Mgrn1<em1(IMPC)Tcp>/Mgrn1<em1(IMPC)Tcp>
- Ptp4a1: Ptp4a1<em2(IMPC)Tcp>/Ptp4a1<em2(IMPC)Tcp>
- Tdrd3: Tdrd3<em1(IMPC)J>/Tdrd3<em1(IMPC)J>
- Cpsf7: Cpsf7<em1(IMPC)J>/Cpsf7<em1(IMPC)J>
- Bmp2 (bone morphogenetic protein 2): Bmp2<tm1(KOMP)Vlcg>/Bmp2<+> PMID:29198724
- Adam32 (a disintegrin and metallopeptidase domain 32): Adam32<tm1b(KOMP)Wtsi>/Adam32<tm1b(KOMP)Wtsi>
- Coq8b: Coq8b<tm1b(EUCOMM)Hmgu>/Coq8b<+>
- Brms1l: Brms1l<em1(IMPC)J>/Brms1l<em1(IMPC)J>
- shsn: shsn/shsn
- Ak4: Ak4<em1(IMPC)Kmpc>/Ak4<em1(IMPC)Kmpc>
- Pcdh10: Pcdh10<tm1bNarl>/Pcdh10<tm1bNarl>
- Hook3: Hook3<tm1b(NCOM)Mfgc>/Hook3<tm1b(NCOM)Mfgc>
- Duoxa2: Duoxa2<tm1b(KOMP)Wtsi>/Duoxa2<tm1b(KOMP)Wtsi>
- H1f5: H1f5<em1(IMPC)Bay>/H1f5<em1(IMPC)Bay>
- Prdm5: Prdm5<Gt(AV0702)Wtsi>/Prdm5<Gt(AV0702)Wtsi> PMID:22589746
- Trip13: Trip13<tm1.1(KOMP)Vlcg>/Trip13<tm1.1(KOMP)Vlcg>; Trip13<em1(IMPC)J>/Trip13<em1(IMPC)J>
- Nr2f6: Nr2f6<em1(IMPC)H>/Nr2f6<em1(IMPC)H>
- Rhobtb3: Rhobtb3<tm1a(KOMP)Wtsi>/Rhobtb3<tm1a(KOMP)Wtsi>
- Wwc2: Wwc2<em1(IMPC)Bay>/Wwc2<+>
- Vkorc1l1: Vkorc1l1<em1(IMPC)J>/Vkorc1l1<em1(IMPC)J>
- Lrp5: Lrp5<tm1Grw>/Lrp5<tm1Grw> PMID:24225945; Lrp5<tvrm111B>/Lrp5<tvrm111B> PMID:28356706
- Sh3gl2: Sh3gl2<tm1b(EUCOMM)Wtsi>/Sh3gl2<tm1b(EUCOMM)Wtsi>
- Zc3h12c: Zc3h12c<em1(IMPC)Tcp>/Zc3h12c<em1(IMPC)Tcp>
- Dapl1: Dapl1<em1(IMPC)Kmpc>/Dapl1<em1(IMPC)Kmpc>
- Wnt10b: Wnt10b<tm1e.1(KOMP)Wtsi>/Wnt10b<tm1e.1(KOMP)Wtsi>
- Cldn18: Cldn18<tm1Lex>/Cldn18<tm1Lex> PMID:23299504
- Cdkl2: Cdkl2<tm1b(EUCOMM)Hmgu>/Cdkl2<tm1b(EUCOMM)Hmgu>
- Cxcl1: Cxcl1<em1(IMPC)Mbp>/Cxcl1<em1(IMPC)Mbp>
- Ube3c (ubiquitin protein ligase E3C): Ube3c<tm1b(EUCOMM)Hmgu>/Ube3c<tm1b(EUCOMM)Hmgu>
- Mei1: Mei1<em1(IMPC)Bay>/Mei1<em1(IMPC)Bay>
- Dytn: Dytn<em1(IMPC)J>/Dytn<em1(IMPC)J>
- Agpat4: Agpat4<tm1b(KOMP)Wtsi>/Agpat4<tm1b(KOMP)Wtsi>
- Mtss1: Mtss1<tm1Pla>/Mtss1<tm1Pla> PMID:21406566
- Tnfrsf11b: Tnfrsf11b<em1(IMPC)Mbp>/Tnfrsf11b<em1(IMPC)Mbp>
- Clptm1l (CLPTM1-like): Clptm1l<em1(IMPC)J>/Clptm1l<em1(IMPC)J>
- Nfil3: Nfil3<tm1.1(KOMP)Vlcg>/Nfil3<tm1.1(KOMP)Vlcg>
- Adnp2 (ADNP homeobox 2): Adnp2<em3(IMPC)Tcp>/Adnp2<em3(IMPC)Tcp>
- Zfp467: Zfp467<tm1.1(KOMP)Vlcg>/Zfp467<tm1.1(KOMP)Vlcg> PMID:33359894
- Abcd3: Abcd3<em1(IMPC)J>/Abcd3<em1(IMPC)J>
- Snph (syntaphilin): Snph<tm1.1(KOMP)Vlcg>/Snph<tm1.1(KOMP)Vlcg>
- Grm1: Grm1<tm1Dgen>/Grm1<tm1Dgen>
- Acsl5: Acsl5<tm1Lex>/Acsl5<tm1Lex>
- Cybc1 (cytochrome b 245 chaperone 1): Cybc1<tm1a(KOMP)Wtsi>/Cybc1<tm1a(KOMP)Wtsi>
- Umod: Umod<urehr4>/Umod<urehr4> PMID:19692485; Umod<urehr4>/Umod<+> PMID:19692485; Umod<Urehd1>/Umod<+> PMID:23748428
- Slc20a2: Slc20a2<tm1a(EUCOMM)Wtsi>/Slc20a2<tm1a(EUCOMM)Wtsi>
- Uhrf2: Uhrf2<tm1b(EUCOMM)Wtsi>/Uhrf2<tm1b(EUCOMM)Wtsi>
- Nhlh2 (nescient helix loop helix 2): Nhlh2<tm1b(KOMP)Mbp>/Nhlh2<tm1b(KOMP)Mbp>; Nhlh2<em1(IMPC)Mbp>/Nhlh2<em1(IMPC)Mbp>
- Alpk2: Alpk2<em1(IMPC)J>/Alpk2<em1(IMPC)J>
- Nucb1: Nucb1<em1(IMPC)Mbp>/Nucb1<em1(IMPC)Mbp>
- Gh: Gh<tm1.1(KOMP)Vlcg>/Gh<tm1.1(KOMP)Vlcg>
- Nkpd1: Nkpd1<em1(IMPC)J>/Nkpd1<em1(IMPC)J>
- Mylk4: Mylk4<em1(IMPC)J>/Mylk4<em1(IMPC)J>
- Lpgat1: Lpgat1<em1(IMPC)J>/Lpgat1<+>
- Cep295: Cep295<em1(IMPC)Bay>/Cep295<+>
- Tbc1d16 (TBC1 domain family, member 16): Tbc1d16<em1(IMPC)J>/Tbc1d16<em1(IMPC)J>
- Mrap2: Mrap2<tm1a(EUCOMM)Wtsi>/Mrap2<tm1a(EUCOMM)Wtsi>
- Nnat: Nnat<em1(IMPC)Mbp>/Nnat<em1(IMPC)Mbp>
- Zfp160: Zfp160<tm1b(EUCOMM)Wtsi>/Zfp160<tm1b(EUCOMM)Wtsi>
- Anapc7: Anapc7<em1(IMPC)J>/Anapc7<em1(IMPC)J>
- Golph3: Golph3<em1(IMPC)Tcp>/Golph3<em1(IMPC)Tcp>
- Bcorl1: Bcorl1<em1(IMPC)Tcp>/Bcorl1<em1(IMPC)Tcp>
- Swt1: Swt1<em1(IMPC)J>/Swt1<em1(IMPC)J>
- F2 (coagulation factor II): F2<tm1b(EUCOMM)Hmgu>/F2<+>
- Ncoa1 (nuclear receptor coactivator 1): Ncoa1<tm1.1Hkaw>/Ncoa1<tm1.1Hkaw> PMID:15312245
- Ccdc93: Ccdc93<em1(IMPC)J>/Ccdc93<+>
- Ube2d3: Ube2d3<tm1b(EUCOMM)Hmgu>/Ube2d3<+>
- Zcchc2: Zcchc2<em1(IMPC)J>/Zcchc2<em1(IMPC)J>
- Xkr4: Xkr4<em1(IMPC)J>/Xkr4<em1(IMPC)J>
- P3h1: P3h1<tm1b(EUCOMM)Wtsi>/P3h1<tm1b(EUCOMM)Wtsi>
- Ptpn2: Ptpn2<tm1Mtr>/Ptpn2<tm1Mtr> PMID:22590589; Ptpn2<tm2.1Ttig>/Ptpn2<tm2.1Ttig> PMID:22590589
- Aqp1 (aquaporin 1): Aqp1<tm1b(EUCOMM)Wtsi>/Aqp1<tm1b(EUCOMM)Wtsi>
- Enam: Enam<abte>/Enam<+> PMID:22813216; Enam<Abte2>/Enam<+> PMID:22813216
- Jade2 (jade family PHD finger 2): Jade2<em1(IMPC)Tcp>/Jade2<em1(IMPC)Tcp>
- Slc4a10 (solute carrier family 4, sodium bicarbonate cotransporter-like, member 10): Slc4a10<tm1b(KOMP)Wtsi>/Slc4a10<tm1b(KOMP)Wtsi>
- Zdhhc20: Zdhhc20<em1(IMPC)Hmgu>/Zdhhc20<em1(IMPC)Hmgu>
- Usp53: Usp53<em1(IMPC)Tcp>/Usp53<em1(IMPC)Tcp>
- Rwdd1: Rwdd1<tm1b(KOMP)Wtsi>/Rwdd1<tm1b(KOMP)Wtsi>
- Col1a2: Col1a2<tm1.1Mcbr>/Col1a2<+> PMID:19594296
- Tnks: Tnks<em1(IMPC)Hmgu>/Tnks<em1(IMPC)Hmgu>
- Lbr (lamin B receptor): Lbr<em1(IMPC)Tcp>/Lbr<em1(IMPC)Tcp>
- 2210408I21Rik: 2210408I21Rik<tm1b(EUCOMM)Wtsi>/2210408I21Rik<tm1b(EUCOMM)Wtsi>
- Ube2j1: Ube2j1<tm1.1(NCOM)Mfgc>/Ube2j1<tm1.1(NCOM)Mfgc>
- Myo6: Myo6<em1(IMPC)Tcp>/Myo6<em1(IMPC)Tcp>
- Zscan10: Zscan10<Gt(285B6)1.1Cmhd>/Zscan10<Gt(285B6)1.1Cmhd> PMID:25111779
- Txndc11: Txndc11<em1(IMPC)J>/Txndc11<em1(IMPC)J>
- Alg13: Alg13<tm1a(KOMP)Wtsi>/Alg13<tm1a(KOMP)Wtsi>
- Cbarp (calcium channel, voltage-dependent, beta subunit associated regulatory protein): Cbarp<tm2e.1(EUCOMM)Hmgu>/Cbarp<tm2e.1(EUCOMM)Hmgu>
- Gnao1 (guanine nucleotide binding protein, alpha O): Gnao1<tm1b(EUCOMM)Hmgu>/Gnao1<+>
- Ncald: Ncald<tm1.1(KOMP)Vlcg>/Ncald<tm1.1(KOMP)Vlcg>
- Irx3: Irx3<em2(IMPC)H>/Irx3<em2(IMPC)H>
- Kitl: Kitl<Sl>/Kitl<Sl-d> PMID:15765184
- Fgr: Fgr<Mhdaali18>/Fgr<Mhdaali18> PMID:16964445
- 1700030K09Rik: 1700030K09Rik<em1(IMPC)Bay>/1700030K09Rik<em1(IMPC)Bay>
- Kash5: Kash5<em1(IMPC)J>/Kash5<em1(IMPC)J>
- Slc9a4: Slc9a4<tm1b(EUCOMM)Wtsi>/Slc9a4<tm1b(EUCOMM)Wtsi>
- Mmaa: Mmaa<em1(IMPC)J>/Mmaa<em1(IMPC)J>
- Col7a1: Col7a1<tm1Lbt>/Col7a1<tm1Lbt> PMID:18382769
- Timm50: Timm50<tm1b(EUCOMM)Wtsi>/Timm50<+>
- Slc40a1: Slc40a1<tm1b(EUCOMM)Hmgu>/Slc40a1<+>
- Eml3: Eml3<em1(IMPC)J>/Eml3<+>
- Tspan13: Tspan13<em1(IMPC)Kmpc>/Tspan13<em1(IMPC)Kmpc>
- Zfp174: Zfp174<em1(IMPC)J>/Zfp174<em1(IMPC)J>
- Nsun2: Nsun2<tm1a(EUCOMM)Wtsi>/Nsun2<tm1a(EUCOMM)Wtsi> PMID:24652767
- Ighmbp2: Ighmbp2<em1(IMPC)Tcp>/Ighmbp2<+>
- Kiss1r: Kiss1r<tm1.1(KOMP)Vlcg>/Kiss1r<tm1.1(KOMP)Vlcg>
- Phex: Phex<m1Jrt>/Y PMID:22573557
- Cpap (centrosome assembly and centriole elongation protein): Cpap<tm1a(EUCOMM)Wtsi>/Cpap<tm1a(EUCOMM)Wtsi>
- Ankrd52: Ankrd52<em1(IMPC)J>/Ankrd52<+>
- Spata22: Spata22<tm1b(KOMP)Wtsi>/Spata22<tm1b(KOMP)Wtsi>
- AU040320: AU040320<em1(IMPC)J>/AU040320<em1(IMPC)J>
- Cog6: Cog6<tm1a(EUCOMM)Wtsi>/Cog6<tm1a(EUCOMM)Wtsi>
- Mamld1: Mamld1<tm1.1(NCOM)Mfgc>/Mamld1<tm1.1(NCOM)Mfgc>
- Gabrg3: Gabrg3<em1(IMPC)J>/Gabrg3<em1(IMPC)J>
- Prss2: Prss2<tm1.1(KOMP)Vlcg>/Prss2<tm1.1(KOMP)Vlcg>
- Chsy1: Chsy1<tm1Lex>/Chsy1<tm1Lex>; Chsy1<em1(IMPC)Mbp>/Chsy1<em1(IMPC)Mbp>
- Tex38: Tex38<tm1a(KOMP)Wtsi>/Tex38<tm1a(KOMP)Wtsi>
- Gnptab: Gnptab<tm1Dkji>/Gnptab<tm1Dkji> PMID:26857995
- Cspp1: Cspp1<em1(IMPC)J>/Cspp1<em1(IMPC)J>
- Banp: Banp<em1(IMPC)J>/Banp<+>
- Bicral: Bicral<em1(IMPC)J>/Bicral<em1(IMPC)J>
- Cxxc4: Cxxc4<em1(IMPC)J>/Cxxc4<em1(IMPC)J>
- Hlb330: Hlb330/?
- Tmco6: Tmco6<tm1.1(KOMP)Vlcg>/Tmco6<tm1.1(KOMP)Vlcg>
- Sox21: Sox21<em1(IMPC)Mbp>/Sox21<em1(IMPC)Mbp>
- Pyy: Pyy<tm1Mws>/Pyy<tm1Mws> PMID:17920065
- Slc24a3: Slc24a3<em#Ebje>/Slc24a3<em#Ebje> PMID:28602864
- M5.37.5Djba: M5.37.5Djba/M5.37.5Djba<+> PMID:14499351
- Sms: Sms<tm1a(EUCOMM)Wtsi>/Y; Sms<tm1a(EUCOMM)Wtsi>/Y PMID:24652767
- Runx2 (runt related transcription factor 2): Runx2<em1(IMPC)Rbrc>/Runx2<+>
- Msl1: Msl1<em1(IMPC)Wtsi>/Msl1<+>
- Cyb561 (cytochrome b-561): Cyb561<tm1b(EUCOMM)Wtsi>/Cyb561<tm1b(EUCOMM)Wtsi>
- Rab23: Rab23<tm1b(EUCOMM)Wtsi>/Rab23<+>
- Gabrg2 (gamma-aminobutyric acid type A receptor, subunit gamma 2): Gabrg2<em1(IMPC)Mbp>/Gabrg2<+>
- Farsa: Farsa<tm2a(EUCOMM)Wtsi>/Farsa<+>
- Bach2: Bach2<tm1a(EUCOMM)Wtsi>/Bach2<tm1a(EUCOMM)Wtsi>
- Pfas (phosphoribosylformylglycinamidine synthase (FGAR amidotransferase)): Pfas<Sofa>/Pfas<+> PMID:26234751; Pfas<Sofa-2J>/Pfas<+> PMID:26234751; Pfas<Sofa-3J>/Pfas<+> PMID:26234751; 1 more
- Aspa: Aspa<tm1Mata>/Aspa<tm1Mata> PMID:14572139
- Shh: Shh<tm1b(EUCOMM)Wtsi>/Shh<+>
- Cdk5rap2: Cdk5rap2<tm1a(EUCOMM)Wtsi>/Cdk5rap2<tm1a(EUCOMM)Wtsi>
- Thsd7a: Thsd7a<tm1b(KOMP)Mbp>/Thsd7a<tm1b(KOMP)Mbp>
- Cnot4 (CCR4-NOT transcription complex, subunit 4): Cnot4<tm1b(EUCOMM)Wtsi>/Cnot4<+>
- Stau2: Stau2<tm1a(EUCOMM)Wtsi>/Stau2<tm1a(EUCOMM)Wtsi>
- Kbtbd8 (kelch repeat and BTB (POZ) domain containing 8): Kbtbd8<em1(IMPC)Tcp>/Kbtbd8<em1(IMPC)Tcp>
- Slc48a1: Slc48a1<em1(IMPC)Bay>/Slc48a1<+>
- Bmp5: Bmp5<cfe-se7J>/Bmp5<cfe-se7J> PMID:26234751
- Camsap3: Camsap3<tm1a(EUCOMM)Wtsi>/Camsap3<tm1a(EUCOMM)Wtsi>
- Gprasp2: Gprasp2<em1(IMPC)J>/Gprasp2<em1(IMPC)J>
- Gja1: Gja1<M1Jrt>/Gja1<+> PMID:16155213
- Ddx10: Ddx10<m1J>/Ddx10<m1J> PMID:26234751
- Nacc1: Nacc1<em1(IMPC)Hmgu>/Nacc1<em1(IMPC)Hmgu>
- Foxk2: Foxk2<em1(IMPC)J>/Foxk2<em1(IMPC)J>
- Lysmd1 (LysM, putative peptidoglycan-binding, domain containing 1): Lysmd1<em1(IMPC)J>/Lysmd1<em1(IMPC)J>
- Bbx: Bbx<tm1a(EUCOMM)Wtsi>/Bbx<tm1a(EUCOMM)Wtsi>; Bbx<tm1a(EUCOMM)Wtsi>/Bbx<tm1a(EUCOMM)Wtsi> PMID:24652767
- Rer1: Rer1<tm1.1(KOMP)Vlcg>/Rer1<+>
- Syce1 (synaptonemal complex central element protein 1): Syce1<tm1b(KOMP)Wtsi>/Syce1<tm1b(KOMP)Wtsi>
- Gria1: Gria1<em1(IMPC)Hmgu>/Gria1<em1(IMPC)Hmgu>
- Pigz: Pigz<em1(IMPC)J>/Pigz<em1(IMPC)J>
- Trappc2l: Trappc2l<em1(IMPC)Mbp>/Trappc2l<em1(IMPC)Mbp>
- Adgrd1: Adgrd1<tm1b(EUCOMM)Wtsi>/Adgrd1<tm1b(EUCOMM)Wtsi>
- Tmod2: Tmod2<tm1b(KOMP)Wtsi>/Tmod2<tm1b(KOMP)Wtsi>
- Ajap1: Ajap1<tm1b(EUCOMM)Hmgu>/Ajap1<tm1b(EUCOMM)Hmgu>
- Scaf11: Scaf11<em1(IMPC)Wtsi>/Scaf11<em1(IMPC)Wtsi>
- Kcnc3: Kcnc3<em1(IMPC)J>/Kcnc3<em1(IMPC)J>
- Zfp746: Zfp746<tm1b(EUCOMM)Hmgu>/Zfp746<tm1b(EUCOMM)Hmgu>
- Dll1: Dll1<m1Mhda>/Dll1<+> PMID:19562077; Dll1<tm1Gos>/Dll1<+> PMID:19562077
- Kl: Kl<ecalc1>/Kl<ecalc1> PMID:25860694
- m5.27.7Djba: m5.27.7Djba/m5.27.7Djba PMID:14499351
- Dusp3: Dusp3<tm1b(KOMP)Wtsi>/Dusp3<tm1b(KOMP)Wtsi>
- Ano4: Ano4<em1(IMPC)Kmpc>/Ano4<em1(IMPC)Kmpc>
- Pcyox1l: Pcyox1l<em1(IMPC)J>/Pcyox1l<em1(IMPC)J>
- Gpr65: Gpr65<Tn(sb-lacZ,GFP)T1.88Jtak>/Gpr65<Tn(sb-lacZ,GFP)T1.88Jtak> PMID:24221084
- Brd9: Brd9<em1(IMPC)Tcp>/Brd9<+>
- Hectd3: Hectd3<tm1(NCOM)Cmhd>/Hectd3<tm1(NCOM)Cmhd>
- Nbea: Nbea<em1(IMPC)Bay>/Nbea<+>
- Elmod2: Elmod2<tm1b(EUCOMM)Hmgu>/Elmod2<+>
- Kdm3a: Kdm3a<em1(IMPC)Mbp>/Kdm3a<em1(IMPC)Mbp>
- Dpp8: Dpp8<em1(IMPC)J>/Dpp8<em1(IMPC)J>
- Megf6: Megf6<em1(IMPC)Kmpc>/Megf6<em1(IMPC)Kmpc>
- Mrpl23: Mrpl23<em1(IMPC)H>/Mrpl23<em1(IMPC)H>
- Dnase1l2: Dnase1l2<tm1(KOMP)Wtsi>/Dnase1l2<tm1(KOMP)Wtsi>; Dnase1l2<tm1.1(KOMP)Wtsi>/Dnase1l2<tm1.1(KOMP)Wtsi>
- Exoc3l: Exoc3l<em1(IMPC)J>/Exoc3l<em1(IMPC)J>
- Runx3 (runt related transcription factor 3): Runx3<tm3.1Yg>/Runx3<tm3.1Yg> PMID:25605327; Runx3<tm1Yg>/Runx3<tm1Yg> PMID:25605327
- Hlb328: Hlb328/?
- Fancl: Fancl<tm1b(EUCOMM)Hmgu>/Fancl<tm1b(EUCOMM)Hmgu>
- Rln3: Rln3<tm1(KOMP)Mbp>/Rln3<tm1(KOMP)Mbp>
- Ptpdc1: Ptpdc1<tm1.1(KOMP)Vlcg>/Ptpdc1<tm1.1(KOMP)Vlcg>
- Syt1: Syt1<tm1a(EUCOMM)Wtsi>/Syt1<+>
- Serinc3: Serinc3<tm1a(KOMP)Wtsi>/Serinc3<tm1a(KOMP)Wtsi>
- Dnd1: Dnd1<em1(IMPC)Bay>/Dnd1<em1(IMPC)Bay>
- 917M (917M): 917M/917M<+> PMID:15883645
- Spns2: Spns2<tm1b(KOMP)Wtsi>/Spns2<tm1b(KOMP)Wtsi>
- Hectd2: Hectd2<tm1b(KOMP)Wtsi>/Hectd2<tm1b(KOMP)Wtsi>
- Mrps22: Mrps22<tm1.1(KOMP)Vlcg>/Mrps22<+>
- Smc3: Smc3<tm1a(EUCOMM)Wtsi>/Smc3<+>
- Clrn2: Clrn2<em1(IMPC)J>/Clrn2<em1(IMPC)J>
- G2e3: G2e3<em1(IMPC)Tcp>/G2e3<em1(IMPC)Tcp>
- Col1a1: Col1a1<Aga2>/Col1a1<+> PMID:18248096; Col1a1<M1Jrt>/Col1a1<+> PMID:24443344; Col1a1<em1Nju>/Col1a1<+> PMID:31369917
- Sncb: Sncb<tm1b(EUCOMM)Hmgu>/Sncb<tm1b(EUCOMM)Hmgu>
- Rab3ip: Rab3ip<tm1.1(KOMP)Vlcg>/Rab3ip<tm1.1(KOMP)Vlcg>
- Bbs5: Bbs5<tm1b(EUCOMM)Wtsi>/Bbs5<tm1b(EUCOMM)Wtsi>
- Ghr: Ghr<tm1Jjk>/Ghr<tm1Jjk> PMID:10631109
- Sdc3: Sdc3<em1(IMPC)Wtsi>/Sdc3<em1(IMPC)Wtsi>
- Dmxl2: Dmxl2<tm1a(EUCOMM)Wtsi>/Dmxl2<+>
- Ppp2r2a: Ppp2r2a<tm1b(KOMP)Wtsi>/Ppp2r2a<+>
- Apobec2: Apobec2<Gt(OST259634)Lex>/Apobec2<Gt(OST259634)Lex>
- Ier5l: Ier5l<em1(IMPC)J>/Ier5l<em1(IMPC)J>
- Rhot2: Rhot2<tm1(KOMP)Wtsi>/Rhot2<tm1(KOMP)Wtsi>
- Cdh19 (cadherin 19, type 2): Cdh19<tm1a(EUCOMM)Wtsi>/Cdh19<tm1a(EUCOMM)Wtsi>
- Esr1: Esr1<tm1Ksk>/Esr1<tm1Ksk> PMID:10805804
- Bscl2: Bscl2<tm1b(EUCOMM)Hmgu>/Bscl2<tm1b(EUCOMM)Hmgu>
- Clstn1: Clstn1<tm1b(EUCOMM)Hmgu>/Clstn1<tm1b(EUCOMM)Hmgu>
- Cmpk2: Cmpk2<tm1b(KOMP)Wtsi>/Cmpk2<tm1b(KOMP)Wtsi>
- Ythdc2: Ythdc2<em1(IMPC)Bay>/Ythdc2<em1(IMPC)Bay>
- Tmem161b: Tmem161b<tm2b(EUCOMM)Hmgu>/Tmem161b<+>
- Ltbp1: Ltbp1<tm1a(EUCOMM)Wtsi>/Ltbp1<tm1a(EUCOMM)Wtsi>
- Dmd (dystrophin, muscular dystrophy): Dmd<em1(IMPC)Hmgu>/Dmd<em1(IMPC)Hmgu>; Dmd<em1(IMPC)Hmgu>/Y
- Smim8: Smim8<tm1.1(KOMP)Vlcg>/Smim8<tm1.1(KOMP)Vlcg>
- Thra: Thra<tm2Ven>/Thra<tm2Ven> PMID:11731613; Thra<tm1Syc>/Thra<+> PMID:24914936
- Twsg1: Twsg1<tm1Ecan>/Twsg1<tm1Ecan> PMID:16934545
- Minar2: Minar2<tm1b(KOMP)Wtsi>/Minar2<tm1b(KOMP)Wtsi>
- Col10a1: Col10a1<tm1Ksec>/Col10a1<tm1Ksec> PMID:9015315; Col10a1<tm1Ksec>/Col10a1<tm1Ksec> PMID:22692895
- Zmym4 (zinc finger, MYM-type 4): Zmym4<em1(IMPC)Wtsi>/Zmym4<+>
- Atp8b1: Atp8b1<em1(IMPC)Tcp>/Atp8b1<em1(IMPC)Tcp>
- Il10: Il10<tm1Cgn>/Il10<tm1Cgn> PMID:15362035
- Pter: Pter<em1(IMPC)Bay>/Pter<em1(IMPC)Bay>
- Nexmif: Nexmif<em1(IMPC)Tcp>/Y
- Mapda: Adal<tm1a(EUCOMM)Wtsi>/Adal<tm1a(EUCOMM)Wtsi>
- Rttn: Rttn<em1(IMPC)Tcp>/Rttn<+>
- Tacr3: Tacr3<em1(IMPC)J>/Tacr3<em1(IMPC)J>
- Il31ra: Il31ra<tm1b(EUCOMM)Hmgu>/Il31ra<tm1b(EUCOMM)Hmgu>
- Ube2j2: Ube2j2<em1(IMPC)Rbrc>/Ube2j2<em1(IMPC)Rbrc>
- Tram1: Tram1<em1(IMPC)J>/Tram1<em1(IMPC)J>
- Ptpn6: Ptpn6<m1Amgn>/Ptpn6<m1Amgn> PMID:19419305
- Rwdd2a: Rwdd2a<em1(IMPC)J>/Rwdd2a<em1(IMPC)J>
- Erap1: Erap1<tm2b(EUCOMM)Wtsi>/Erap1<tm2b(EUCOMM)Wtsi>
- Prdm10: Prdm10<tm1b(EUCOMM)Hmgu>/Prdm10<+>
- Nos1ap: Nos1ap<tm1b(KOMP)Wtsi>/Nos1ap<tm1b(KOMP)Wtsi>
- Cep19: Cep19<tm1b(EUCOMM)Hmgu>/Cep19<tm1b(EUCOMM)Hmgu>
- Ddr2: Ddr2<slie>/Ddr2<slie> PMID:18483174
- Cers5: Cers5<tm2b(KOMP)Mbp>/Cers5<tm2b(KOMP)Mbp>
- Rusc1: Rusc1<em1(IMPC)J>/Rusc1<em1(IMPC)J>
- Klf10: Klf10<tm1Sub>/Klf10<tm1Sub> PMID:16876494
- Cxcr1: Cxcr1<tm1a(EUCOMM)Wtsi>/Cxcr1<tm1a(EUCOMM)Wtsi>
- Nisch: Nisch<tm1b(EUCOMM)Hmgu>/Nisch<tm1b(EUCOMM)Hmgu>
- Kat14: Kat14<tm1a(KOMP)Wtsi>/Kat14<tm1a(KOMP)Wtsi>
- Myc: Myc<em1(IMPC)Kmpc>/Myc<+>
- Itch: Itch<tm1b(EUCOMM)Hmgu>/Itch<tm1b(EUCOMM)Hmgu>
- Miga2: Miga2<tm1a(KOMP)Wtsi>/Miga2<tm1a(KOMP)Wtsi>
- Hc: He/He<+>
- Catsperz: Catsperz<tm1.1(KOMP)Vlcg>/Catsperz<tm1.1(KOMP)Vlcg>
- Fbf1 (Fas binding factor 1): Fbf1<tm1a(EUCOMM)Wtsi>/Fbf1<tm1a(EUCOMM)Wtsi>
- Gpr15: Gpr15<em1(IMPC)J>/Gpr15<em1(IMPC)J>
- Myh1: Myh1<tm1b(KOMP)Wtsi>/Myh1<tm1b(KOMP)Wtsi>
- Vdr: Vdr<em1(IMPC)Hmgu>/Vdr<em1(IMPC)Hmgu>
- Ghrh: Ghrh<tm1b(EUCOMM)Wtsi>/Ghrh<tm1b(EUCOMM)Wtsi>
- Zfp593: Zfp593<em1(IMPC)J>/Zfp593<em1(IMPC)J>
- Poldip3: Poldip3<em1(IMPC)Bay>/Poldip3<+>
- Hkdc1: Hkdc1<em1(IMPC)Bay>/Hkdc1<em1(IMPC)Bay>
- Sdhc: Sdhc<tm1a(EUCOMM)Wtsi>/Sdhc<+>
- Chd2: Chd2<tm1b(EUCOMM)Hmgu>/Chd2<tm1b(EUCOMM)Hmgu>
- Pgap4 (post-GPI attachment to proteins GalNAc transferase 4): Pgap4<em1Osbir>/Pgap4<em1Osbir> PMID:35151686
- Fndc9: Fndc9<tm1.1(KOMP)Vlcg>/Fndc9<tm1.1(KOMP)Vlcg>
- Pappa: Pappa<m1Btlr>/Pappa<m1Btlr>
- hlb324B: hlb324B/?
- Fndc3a: Fndc3a<em1(IMPC)Tcp>/Fndc3a<em1(IMPC)Tcp>
- Timp2: Timp2<em1(IMPC)Hmgu>/Timp2<em1(IMPC)Hmgu>
- Rab24: Rab24<tm1.1(KOMP)Wtsi>/Rab24<tm1.1(KOMP)Wtsi>
- Med23: Med23<em1(IMPC)Wtsi>/Med23<+>
- Slc38a10: Slc38a10<tm1a(EUCOMM)Wtsi>/Slc38a10<tm1a(EUCOMM)Wtsi>; Slc38a10<tm1a(EUCOMM)Wtsi>/Slc38a10<tm1a(EUCOMM)Wtsi> PMID:24652767
- M2195Asr: M2195Asr/M2195Asr<+> PMID:18063435
- Trappc9: Trappc9<tm1a(EUCOMM)Wtsi>/Trappc9<tm1a(EUCOMM)Wtsi>
- Edem3: Edem3<tm1b(EUCOMM)Hmgu>/Edem3<+>
- Bgn: Bgn<tm1Mfy>/Y PMID:9731537
- Lmcd1: Lmcd1<em1(IMPC)J>/Lmcd1<em1(IMPC)J>
- Trappc10: Trappc10<tm1b(KOMP)Wtsi>/Trappc10<tm1b(KOMP)Wtsi>
- Strbp: Strbp<em1(IMPC)Hmgu>/Strbp<em1(IMPC)Hmgu>
- Bola1 (bolA family member 1): Bola1<tm1.1(KOMP)Vlcg>/Bola1<tm1.1(KOMP)Vlcg>
- Il3: Il3<tm1.1(KOMP)Mbp>/Il3<tm1.1(KOMP)Mbp>
- Ifitm1: Ifitm1<tm1b(EUCOMM)Wtsi>/Ifitm1<tm1b(EUCOMM)Wtsi>
- Cnep1r1: Cnep1r1<em1(IMPC)J>/Cnep1r1<+>
- Aktip: Aktip<tm1b(EUCOMM)Hmgu>/Aktip<tm1b(EUCOMM)Hmgu>
- Pcx: Pcx<tm1b(EUCOMM)Wtsi>/Pcx<+>
- Dgki: Dgki<em1(IMPC)Wtsi>/Dgki<em1(IMPC)Wtsi>
- Tmem138: Tmem138<tm1b(EUCOMM)Wtsi>/Tmem138<tm1b(EUCOMM)Wtsi>
- Abcc10: Abcc10<em1(IMPC)Bay>/Abcc10<em1(IMPC)Bay>
- Arl10: Arl10<tm1.1(KOMP)Vlcg>/Arl10<tm1.1(KOMP)Vlcg>
- 4930447C04Rik: 4930447C04Rik<em1(IMPC)Bay>/4930447C04Rik<em1(IMPC)Bay>
- Rab28: Rab28<em1(IMPC)J>/Rab28<em1(IMPC)J>
- Serpinb2: Serpinb2<tm1b(EUCOMM)Wtsi>/Serpinb2<tm1b(EUCOMM)Wtsi>
- m6.11.6Djba: m6.11.6Djba/m6.11.6Djba PMID:14499351
- Spidr: Spidr<tm1b(EUCOMM)Hmgu>/Spidr<tm1b(EUCOMM)Hmgu>
- Mir129-2: Mir129-2<em1(IMPC)Kmpc>/Mir129-2<em1(IMPC)Kmpc>
- Sparc: Sparc<tm1a(EUCOMM)Wtsi>/Sparc<tm1a(EUCOMM)Wtsi>
- Pygm: Pygm<em1(IMPC)J>/Pygm<em1(IMPC)J>
- Slc10a3: Slc10a3<em1(IMPC)J>/Y
- Qrsl1: Qrsl1<em1(IMPC)J>/Qrsl1<+>
- Sst: Sst<tm1b(KOMP)Wtsi>/Sst<tm1b(KOMP)Wtsi>
- Slc25a39: Slc25a39<em1(IMPC)Bay>/Slc25a39<+>
- Slc25a21: Slc25a21<tm1d(KOMP)Wtsi>/Slc25a21<tm1d(KOMP)Wtsi>; Slc25a21<tm1a(KOMP)Wtsi>/Slc25a21<tm1a(KOMP)Wtsi>
- Evc2: Evc2<tm1.1Mis>/Evc2<tm1.1Mis> PMID:26219237
- Zfp202: Zfp202<em1(IMPC)J>/Zfp202<em1(IMPC)J>
- Bcap29: Bcap29<em1(IMPC)J>/Bcap29<em1(IMPC)J>
- Pepd (peptidase D): Pepd<tm1a(KOMP)Wtsi>/Pepd<tm1a(KOMP)Wtsi>; Pepd<tm1b(KOMP)Wtsi>/Pepd<tm1b(KOMP)Wtsi>
- Zfp92: Zfp92<em1(IMPC)J>/Y
- Mc3r: Mc3r<em1(IMPC)Mbp>/Mc3r<em1(IMPC)Mbp>
- Sema4d: Sema4d<tm1b(EUCOMM)Wtsi>/Sema4d<tm1b(EUCOMM)Wtsi>
- Pfn1: Pfn1<tm1a(EUCOMM)Wtsi>/Pfn1<+>
- Cyp27b1: Cyp27b1<tm1b(EUCOMM)Hmgu>/Cyp27b1<tm1b(EUCOMM)Hmgu>
- Ncbp1: Ncbp1<em1(IMPC)J>/Ncbp1<+>
- Mynn: Mynn<em1(IMPC)J>/Mynn<em1(IMPC)J>
- Txnip: Txnip<tm1b(EUCOMM)Hmgu>/Txnip<tm1b(EUCOMM)Hmgu>
- Enpp1 (ectonucleotide pyrophosphatase/phosphodiesterase 1): Enpp1<m1Amgn>/Enpp1<m1Amgn> PMID:19419305
- Sra1: Sra1<tm1b(EUCOMM)Hmgu>/Sra1<tm1b(EUCOMM)Hmgu>
- Hdgfl3 (HDGF like 3): Hdgfl3<em1(IMPC)Tcp>/Hdgfl3<em1(IMPC)Tcp>
- Tcf20: Tcf20<em1(IMPC)Wtsi>/Tcf20<em1(IMPC)Wtsi>
- Slc22a17: Slc22a17<em1(IMPC)H>/Slc22a17<+>
- Dpf3: Dpf3<em1(IMPC)J>/Dpf3<em1(IMPC)J>
- Ano8: Ano8<em1(IMPC)J>/Ano8<+>
- Trim46: Trim46<em1(IMPC)J>/Trim46<em1(IMPC)J>
- Tnrc6b: Tnrc6b<em1(IMPC)Bay>/Tnrc6b<em1(IMPC)Bay>
- Baz2b: Baz2b<em1(IMPC)Wtsi>/Baz2b<em1(IMPC)Wtsi>
- Lepr (leptin receptor): Lepr<tm1b(EUCOMM)Wtsi>/Lepr<tm1b(EUCOMM)Wtsi>
- Tox: Tox<tm1b(KOMP)Wtsi>/Tox<tm1b(KOMP)Wtsi>
- Cgrrf1: Cgrrf1<tm1b(KOMP)Wtsi>/Cgrrf1<tm1b(KOMP)Wtsi>
- Nherf1: Nherf1<tm1Ssl>/Nherf1<tm1Ssl> PMID:12169661
- Ghrhr (growth hormone releasing hormone receptor): Ghrhr<tm1.1(KOMP)Vlcg>/Ghrhr<tm1.1(KOMP)Vlcg>
- Fshr: Fshr<tm1(KOMP)Vlcg>/Fshr<tm1(KOMP)Vlcg>
- Elovl5: Elovl5<em1(IMPC)Tcp>/Elovl5<em1(IMPC)Tcp>
- Lce1f: Lce1f<tm1b(KOMP)Wtsi>/Lce1f<tm1b(KOMP)Wtsi>
- Entpd6: Entpd6<tm1a(KOMP)Wtsi>/Entpd6<tm1a(KOMP)Wtsi>
- Stat1: Stat1<tm2b(EUCOMM)Wtsi>/Stat1<tm2b(EUCOMM)Wtsi>
- Eif4g2: Eif4g2<tm1b(KOMP)Wtsi>/Eif4g2<+>
- Cacna2d1: Cacna2d1<em1(IMPC)Mbp>/Cacna2d1<em1(IMPC)Mbp>
- Kbtbd7: Kbtbd7<tm1.1(KOMP)Vlcg>/Kbtbd7<tm1.1(KOMP)Vlcg>
- Pou2af3: Pou2af3<tm1b(NCOM)Mfgc>/Pou2af3<tm1b(NCOM)Mfgc>
- Eef1b2: Eef1b2<em1(IMPC)J>/Eef1b2<em1(IMPC)J>
- Syce2: Syce2<em1(IMPC)Tcp>/Syce2<em1(IMPC)Tcp>
- Gsto1 (glutathione S-transferase omega 1): Gsto1<em1(IMPC)J>/Gsto1<em1(IMPC)J>
- Arhgap21: Arhgap21<em1(IMPC)J>/Arhgap21<+>
- Degs1: Degs1<Gt(OST368559)Lex>/Degs1<Gt(OST368559)Lex> PMID:17339025
- Krt32: Krt32<em1(IMPC)Kmpc>/Krt32<em1(IMPC)Kmpc>
- Alg8: Alg8<em1(IMPC)J>/Alg8<+>
- Smoc2: Smoc2<tm1.1(KOMP)Vlcg>/Smoc2<tm1.1(KOMP)Vlcg>
- Lrp2: Lrp2<tm1Tew>/Lrp2<tm1Tew> PMID:12475886
- Cyp17a1: Cyp17a1<tm1b(EUCOMM)Wtsi>/Cyp17a1<tm1b(EUCOMM)Wtsi>
- Sema4f: Sema4f<em1(IMPC)J>/Sema4f<em1(IMPC)J>
- Aptx (aprataxin): Aptx<tm1b(EUCOMM)Hmgu>/Aptx<tm1b(EUCOMM)Hmgu>
- Dennd5b: Dennd5b<em1(IMPC)Tcp>/Dennd5b<em1(IMPC)Tcp>
- Helq: Helq<em1(IMPC)Mbp>/Helq<em1(IMPC)Mbp>
- Mmp2: Mmp2<em1(IMPC)Mbp>/Mmp2<em1(IMPC)Mbp>
- Tle4: Tle4<tm1.2Dasw>/Tle4<tm1.2Dasw> PMID:25153823; Tle4<em1(IMPC)Mbp>/Tle4<em1(IMPC)Mbp>
- Chd7: Chd7<tm2a(EUCOMM)Wtsi>/Chd7<+> PMID:36232804
- Prmt3: Prmt3<tm1a(EUCOMM)Wtsi>/Prmt3<tm1a(EUCOMM)Wtsi> PMID:24652767
- Ptgr1: Ptgr1<tm1b(EUCOMM)Wtsi>/Ptgr1<tm1b(EUCOMM)Wtsi>
- Ikzf5: Ikzf5<tm1(KOMP)Wtsi>/Ikzf5<tm1(KOMP)Wtsi>
- Stag3: Stag3<tm1e.1(KOMP)Wtsi>/Stag3<tm1e.1(KOMP)Wtsi>
- Pth1r: Pth1r<tm1a(EUCOMM)Hmgu>/Pth1r<+>
- Septin5: Septin5<tm1b(EUCOMM)Hmgu>/Septin5<+>
- Adgrf5: Adgrf5<tm1b(KOMP)Wtsi>/Adgrf5<tm1b(KOMP)Wtsi>
- Scube3: Scube3<m1Mhda>/Scube3<m1Mhda> PMID:27815347
- Rrbp1: Rrbp1<em1(IMPC)J>/Rrbp1<em1(IMPC)J>
- Pigf: Pigf<tm1a(KOMP)Wtsi>/Pigf<+>
- Gas7: Gas7<em1(IMPC)J>/Gas7<em1(IMPC)J>
- Npepps: Npepps<em1(IMPC)Hmgu>/Npepps<em1(IMPC)Hmgu>
- B3galnt2: B3galnt2<em1(IMPC)J>/B3galnt2<+>
- Snx10: Snx10<tm1a(EUCOMM)Raba>/Snx10<tm1a(EUCOMM)Raba> PMID:25811986
- Tram2: Tram2<tm1a(KOMP)Wtsi>/Tram2<tm1a(KOMP)Wtsi>
- Plac9 (placenta specific 9): Plac9<tm1b(EUCOMM)Hmgu>/Plac9<tm1b(EUCOMM)Hmgu>
- Nr1h4: Nr1h4<tm1.1Mbj>/Nr1h4<tm1.1Mbj> PMID:23700488
- Fam20c: Fam20c<tm1Lex>/Fam20c<tm1Lex> PMID:22732358
- Coq2: Coq2<tm1b(EUCOMM)Hmgu>/Coq2<+>
- Arpc1a: Arpc1a<em1(IMPC)J>/Arpc1a<+>

Further genes annotated to more specific terms (1):
- Mbtps2 (membrane-bound transcription factor peptidase, site 2)
